apoptotic process in response to mitochondrial fragmentation
Gallus gallus, Gene Ontology annotations

Any apoptotic process that occurs as a result of mitochondrial fragmentation.

Identifier: GO:0140208
Synonyms: apoptosis in response to mitochondrial fragmentation
Parent terms: is a apoptotic process
Aspect: biological process
Evidence codes: IEA electronic annotation

Genes annotated directly (1):
- BNIP1 (BCL2 interacting protein 1): involved in, IEA
